abnormal Wallerian degeneration
Mus musculus, Mouse Genome Informatics, Mammalian Phenotype annotations of single-gene genotypes

any anomaly in the process of progressive degeneration of axons distal to an injury

Identifier: MP:0010653
Synonyms: abnormal anterograde degeneration; abnormal orthograde degeneration
Parent terms: is a abnormal neuron physiology; is a abnormal response to injury
Child terms with annotated genes: slow Wallerian degeneration (3)

Genes whose perturbation gives this phenotype (3):
- Mdga2 (MAM domain containing glycosylphosphatidylinositol anchor 2): Mdga2<Tg(Prnp-PFN1*G118V)838Kiaei>/Mdga2<+> PMID:28040732
- Cd59a (CD59a antigen): Cd59a<tm1Bpm>/Cd59a<tm1Bpm> PMID:19246097
- Gsk3b (glycogen synthase kinase 3 beta): Gsk3b<tm2138.1Arte>/Gsk3b<tm2138.1Arte> PMID:23015435

Further genes annotated to more specific terms (3):
- Map3k12 (mitogen-activated protein kinase kinase kinase 12)
- Nos1 (nitric oxide synthase 1, neuronal)
- Wld (wallerian degeneration)
